# congenital diarrhea 6

Organism: Rattus norvegicus
Source: Rat Genome Database disease ontology annotations
Evidence codes: ISO sequence orthology

A congenital diarrhea characterized by mild, early-onset chronic diarrhea that has material basis in heterozygous mutation in the GUCY2C gene on chromosome 12p12.

Genes annotated directly (1):
- Gucy2c (guanylate cyclase 2C): ISO from OMIM; ISO from ClinVar PMID:24033266

Identifier: DOID:0060780
Synonyms: chronic diarrhea due to guanylate cyclase 2C overactivity; chronic diarrhoea due to guanylate cyclase 2C overactivity; congenital diarrhoea 6; DIAR6; diarrhea 6
Parent terms: is a autosomal dominant disease; is a congenital diarrhea
